microRNA set: CUAUUCC
Species: Homo sapiens
Database: miEAA, miRBase Seed family mature

microRNAs (1):
- hsa-miR-6731-3p
